inositol hexakisphosphate 1-kinase activity
Saccharomyces cerevisiae S288C, Gene Ontology annotations

Catalysis of the reaction: 1D-myo-inositol hexakisphosphate + ATP = 1-diphospho-1D-myo-inositol 2,3,4,5,6-pentakisphosphate + ADP.

Identifier: GO:0052723
Parent terms: is a inositol hexakisphosphate kinase activity
Aspect: molecular function
Evidence codes: EXP inferred from experiment; IDA direct assay; IEA electronic annotation

Genes annotated directly (1):
- VIP1 (inositol polyphosphate kinase VIP1): enables, EXP PMID:17412958; IDA PMID:18981179; IEA
